Verrucous carcinoma
Homo sapiens, Enrichr library DisGeNET

Set type: genes associated with a disease
Resource: https://www.disgenet.org

Genes (31):
CCND1, CDH1, CDK6, CDKN2A, CKAP4, EGFR, HCCAT5, HPSE, HSPA4, KRAS, KRT5, MAPK1, MDM2, MGMT, MIR125A, MIR195, MIR19A, MIR203A, MIR21, MIR31, MMP1, MMP26, RAF1, RNASE3, RPE65,
SOCS1, SPRR3, TGFA, TP53, TP63, UVRAG
